Organism: Homo sapiens
Source: Enrichr library Azimuth Cell Types 2021
Set type: marker genes of a cell type
Resource: https://azimuth.hubmapconsortium.org/

Genes (10):
- ASIC2 (acid sensing ion channel subunit 2)
- FSTL5 (follistatin like 5)
- CXCL14 (C-X-C motif chemokine ligand 14)
- CNTN5 (contactin 5)
- MAML3 (mastermind like transcriptional coactivator 3)
- SLC8A1 (solute carrier family 8 member A1)
- NPAS3 (neuronal PAS domain protein 3)
- ADARB2 (adenosine deaminase RNA specific B2 (inactive))
- CNR1 (cannabinoid receptor 1)
- SNCG (synuclein gamma)

Gene list: Sncg+ GABAergic Neuron CL0000617
